Relations of Homo sapiens DBN1 in curated interaction databases, through Pathway Commons

DBN1 interacts with ABCG2 (IntAct/BioGRID) [PMID 26496610]; ABLIM1 (IntAct/BioGRID) [PMID 26496610]; ACD (IntAct/BioGRID) [PMID 21044950]; ACE2 (BioGRID) [PMID 36057605]; ACTA2 (IntAct/BioGRID) [PMID 28514442, 33961781]; ACTB (IntAct/BioGRID) [PMID 26496610, 28514442, 33961781, 34079125]; ACTBL2 (IntAct/BioGRID) [PMID 28514442, 33961781]; ACTC1 (IntAct/BioGRID) [PMID 30021884, 30890647]; ACTG1 (IntAct/BioGRID) [PMID 26496610]; ACTN1 (IntAct/BioGRID) [PMID 26496610]; ACTN4 (IntAct/BioGRID) [PMID 26496610]; ACTR2 (IntAct/BioGRID) [PMID 26496610]; ACTR3 (IntAct/BioGRID) [PMID 26496610]; AFAP1 (IntAct/BioGRID) [PMID 26496610]; AFDN (IntAct) [PMID 23750010]; AHCY (IntAct) [PMID 28877994]; ANLN (IntAct/BioGRID) [PMID 26496610, 31586073]; ANXA2 (IntAct/BioGRID) [PMID 26496610]; AP2A1 (IntAct/BioGRID) [PMID 26496610]; AP2A2 (IntAct/BioGRID) [PMID 26496610]; AP2B1 (IntAct/BioGRID) [PMID 26496610]; AP2M1 (IntAct/BioGRID) [PMID 26496610]; ARHGAP11A (IntAct/BioGRID) [PMID 26496610]; ARHGAP21 (IntAct/BioGRID) [PMID 26496610]; ARHGAP24 (BioGRID) [PMID 36168627].
DBN1 interacts with ARMC12 (BioGRID) [PMID 30026490]; ARPC1A (IntAct/BioGRID) [PMID 26496610]; ARPC1B (IntAct/BioGRID) [PMID 26496610, 36380368]; ARPC2 (IntAct/BioGRID) [PMID 26496610]; ARPC3 (IntAct/BioGRID) [PMID 26496610]; ARPC4 (IntAct/BioGRID) [PMID 26496610]; ARPC5 (IntAct/BioGRID) [PMID 26496610]; ARPC5L (IntAct/BioGRID) [PMID 26496610]; ARRB2 (IntAct/BioGRID) [PMID 17620599]; ATP6AP1 (IntAct/BioGRID) [PMID 26496610]; ATP6V1A (IntAct/BioGRID) [PMID 26496610]; AURKA (IntAct/BioGRID) [PMID 32707033]; AURKB (BioGRID) [PMID 31586073]; BAK1 (IntAct/BioGRID) [PMID 21900206]; BAP1 (BioGRID) [PMID 35446349]; BASP1 (IntAct/BioGRID) [PMID 26496610]; BIRC3 (BioGRID) [PMID 30948266]; BMI1 (BioGRID) [PMID 24457600]; BMP2K (IntAct/BioGRID) [PMID 26496610]; BRD2 (BioGRID) [PMID 30554943]; BRF1 (BioGRID) [PMID 30413534]; BTF3 (BioGRID) [PMID 33644029]; BTK (IntAct/BioGRID) [PMID 21080425]; BTRC (IntAct/BioGRID) [PMID 21900206]; C10orf88 (BioGRID) [PMID 33961781].
DBN1 interacts with CALCOCO2 (BioGRID) [PMID 30309841]; CALD1 (BioGRID) [PMID 35271311]; CALM1 (BioGRID) [PMID 26496610]; CALM2 (IntAct/BioGRID) [PMID 26496610]; CALM3 (BioGRID) [PMID 26496610]; CALU (BioGRID) [PMID 22939629]; CAMK2G (IntAct/BioGRID) [PMID 26496610]; CAPZA2 (IntAct/BioGRID) [PMID 26496610]; CAPZB (IntAct/BioGRID) [PMID 26496610, 35271311]; CARD10 (IntAct/BioGRID) [PMID 26496610]; CAV1 (IntAct/BioGRID) [PMID 26496610]; CAVIN1 (IntAct/BioGRID) [PMID 26496610]; CCNF (BioGRID) [PMID 33729478, 36114006]; CD44 (IntAct/BioGRID) [PMID 26496610]; CD59 (IntAct/BioGRID) [PMID 26496610]; CDC42 (IntAct/BioGRID) [PMID 26496610]; CDH1 (BioGRID) [PMID 25468996]; CDH2 (BioGRID) [PMID 22939629]; CDK2 (IntAct/BioGRID) [PMID 26496610]; CDK2AP2 (IntAct/BioGRID) [PMID 21900206]; CDK5 (IntAct) [PMID 23979715]; CDK7 (IntAct/BioGRID) [PMID 32707033, 36042349]; CDK9 (BioGRID) [PMID 26209609]; CDKL2 (IntAct/BioGRID) [PMID 32707033]; CEP162 (IntAct/BioGRID) [PMID 26496610].
DBN1 interacts with CEP55 (BioGRID) [PMID 25659891]; CFL1 (IntAct/BioGRID) [PMID 26496610]; CFL2 (IntAct/BioGRID) [PMID 26496610]; CFTR (IntAct/BioGRID) [PMID 26618866, 29924966, 36012204]; CGN (IntAct/BioGRID) [PMID 26496610]; CHMP4B (IntAct/BioGRID) [PMID 26496610, 31586073]; CHMP4C (BioGRID) [PMID 31586073]; CHUK (IntAct/BioGRID) [PMID 32707033]; CIT (BioGRID) [PMID 31586073]; CLEC14A (BioGRID) [PMID 23979707]; CLINT1 (IntAct/BioGRID) [PMID 26496610]; CLTA (IntAct/BioGRID) [PMID 26496610]; CLTB (IntAct/BioGRID) [PMID 26496610]; CLTC (IntAct/BioGRID) [PMID 26496610]; CLTCL1 (IntAct/BioGRID) [PMID 26496610]; COBL (IntAct/BioGRID) [PMID 26496610]; CORO1C (IntAct/BioGRID) [PMID 26496610]; CORO2A (IntAct/BioGRID) [PMID 26496610]; COX15 (IntAct/BioGRID) [PMID 29128334]; CPM (IntAct/BioGRID) [PMID 26496610]; CTBP1 (IntAct) [PMID 31041561]; CTCF (BioGRID) [PMID 30459231]; CTTN (IntAct/BioGRID) [PMID 26496610, 28877994, 35271311]; CXCR4 (IntAct) [PMID 20215400, 23926103]; CYBRD1 (IntAct/BioGRID) [PMID 26496610].
DBN1 interacts with DAB2 (IntAct/BioGRID) [PMID 26496610]; DAPK1 (IntAct/BioGRID) [PMID 32707033]; DCPS (BioGRID) [PMID 29478914]; DCTN2 (IntAct/BioGRID) [PMID 26496610]; DCTN5 (IntAct/BioGRID) [PMID 26496610]; DDX24 (BioGRID) [PMID 35864588]; DDX39B (BioGRID) [PMID 35973989]; DIABLO (BioGRID) [PMID 35941108]; DISC1 (IntAct/BioGRID) [PMID 29961565]; DIXDC1 (IntAct/BioGRID) [PMID 26496610]; DLST (IntAct/BioGRID) [PMID 29128334]; DNM1L (IntAct/BioGRID) [PMID 29128334]; DNMBP (BioGRID/HPRD) [PMID 14506234]; DOK2 (IntAct/BioGRID) [PMID 31980649]; DOT1L (BioGRID) [PMID 35850772]; DPP4 (BioGRID) [PMID 34709727]; DSG2 (IntAct/BioGRID) [PMID 26496610]; DST (BioGRID) [PMID 26496610]; DUSP19 (IntAct/BioGRID) [PMID 28330616]; DUSP23 (IntAct/BioGRID) [PMID 21900206]; DUSP4 (IntAct/BioGRID) [PMID 31980649]; DYRK1A (BioGRID) [PMID 30979931]; ECE1 (BioGRID) [PMID 22939629]; ECT2 (BioGRID) [PMID 31586073]; EGLN3 (BioGRID) [PMID 26972000].
DBN1 interacts with EPB41L5 (BioGRID) [PMID 33961781]; EPS15 (IntAct/BioGRID) [PMID 26496610]; ERBIN (IntAct/BioGRID) [PMID 26496610]; ERG (IntAct/BioGRID) [PMID 35140242]; ERLIN1 (IntAct/BioGRID) [PMID 26496610]; ESR1 (IntAct/BioGRID) [PMID 20348541, 21182205]; ESR2 (IntAct) [PMID 21182203]; EZH2 (BioGRID) [PMID 24457600]; EZR (BioGRID) [PMID 34079125]; FAM133A (BioGRID) [PMID 33961781]; FBP1 (BioGRID) [PMID 32041737]; FBXO25 (BioGRID) [PMID 20473970]; FBXO6 (BioGRID) [PMID 22268729]; FCHO2 (IntAct/BioGRID) [PMID 26496610]; FGD5 (BioGRID) [PMID 33762435]; FHL1 (IntAct/BioGRID) [PMID 21900206]; FLII (IntAct/BioGRID) [PMID 26496610]; FLNA (IntAct/BioGRID) [PMID 22939629, 26496610]; FLNB (IntAct/BioGRID) [PMID 26496610]; FLOT1 (IntAct/BioGRID) [PMID 26496610]; FLOT2 (IntAct/BioGRID) [PMID 26496610]; FN1 (BioGRID) [PMID 19738201]; FOS (IntAct/BioGRID) [PMID 35140242]; FOXO1 (BioGRID) [PMID 36964488]; FSCN1 (IntAct/BioGRID) [PMID 26496610].
DBN1 interacts with G3BP1 (IntAct) [PMID 34901782]; GAK (IntAct/BioGRID) [PMID 26496610]; GART (IntAct/BioGRID) [PMID 26496610]; GATA4 (IntAct/BioGRID) [PMID 35140242]; GLDC (BioGRID) [PMID 34244482]; GNAS (IntAct/BioGRID) [PMID 26496610]; GNB2 (IntAct/BioGRID) [PMID 26496610]; GPRC5A (IntAct/BioGRID) [PMID 26496610]; GRB2 (IntAct/BioGRID) [PMID 12577067, 25814554]; GRN (IntAct) [PMID 25839164]; GSK3B (IntAct/BioGRID) [PMID 32707033]; GSN (IntAct/BioGRID) [PMID 26496610, 28514442, 33961781]; GTSE1 (IntAct/BioGRID) [PMID 26496610]; H2AC4 (BioGRID) [PMID 27248496]; H2AC8 (BioGRID) [PMID 27248496]; H3C1 (BioGRID) [PMID 26527279]; H3C10 (BioGRID) [PMID 26527279]; H3C11 (BioGRID) [PMID 26527279]; H3C12 (BioGRID) [PMID 26527279]; H3C2 (BioGRID) [PMID 26527279]; H3C3 (BioGRID) [PMID 26527279]; H3C4 (BioGRID) [PMID 26527279]; H3C6 (BioGRID) [PMID 26527279]; H3C7 (BioGRID) [PMID 26527279]; H3C8 (BioGRID) [PMID 26527279].
DBN1 interacts with H4C1 (BioGRID) [PMID 27248496]; H4C11 (BioGRID) [PMID 27248496]; H4C12 (BioGRID) [PMID 27248496]; H4C13 (BioGRID) [PMID 27248496]; H4C14 (BioGRID) [PMID 27248496]; H4C15 (BioGRID) [PMID 27248496]; H4C16 (BioGRID) [PMID 27248496]; H4C2 (BioGRID) [PMID 27248496]; H4C3 (BioGRID) [PMID 27248496]; H4C4 (BioGRID) [PMID 27248496]; H4C5 (BioGRID) [PMID 27248496]; H4C6 (BioGRID) [PMID 27248496]; H4C8 (BioGRID) [PMID 27248496]; H4C9 (BioGRID) [PMID 27248496]; HAPSTR1 (BioGRID) [PMID 35776542]; HASPIN (IntAct/BioGRID) [PMID 32707033]; HDAC6 (BioGRID) [PMID 35676659]; HEXIM1 (BioGRID) [PMID 29845934]; HNRNPUL1 (BioGRID) [PMID 22939629]; HOMER1 (IntAct/BioGRID) [PMID 26496610, 28514442, 33961781]; HOMER2 (IntAct/BioGRID/HPRD) [PMID 12676529, 28514442, 33961781]; HOMER3 (IntAct/BioGRID) [PMID 26496610, 28514442, 33961781]; HRAS (IntAct) [PMID 34591642]; HSP90AB1 (IntAct/BioGRID) [PMID 26496610]; HSPA5 (BioGRID) [PMID 36042349].
DBN1 interacts with IARS1 (IntAct/BioGRID) [PMID 26496610]; IKBKG (IntAct) [PMID 14743216]; ILKAP (IntAct/BioGRID) [PMID 28330616]; INF2 (IntAct/BioGRID) [PMID 26496610]; IQGAP1 (IntAct/BioGRID) [PMID 26496610]; ITPKA (IntAct/BioGRID) [PMID 26496610]; ITPRID2 (IntAct/BioGRID) [PMID 26496610]; JUN (IntAct) [PMID 25609649]; JUP (IntAct/BioGRID) [PMID 22939629, 26496610]; KCTD10 (IntAct/BioGRID) [PMID 26496610]; KIF14 (BioGRID) [PMID 31586073]; KIF20A (BioGRID) [PMID 31586073]; KIF23 (BioGRID) [PMID 31586073]; KLF6 (IntAct/BioGRID) [PMID 35140242]; LGALS1 (IntAct/BioGRID) [PMID 26496610]; LIMA1 (IntAct/BioGRID) [PMID 26496610, 33961781]; LMO7 (IntAct/BioGRID) [PMID 26496610]; LRCH3 (IntAct/BioGRID) [PMID 24255178]; LRRFIP1 (IntAct/BioGRID) [PMID 26496610]; LRRFIP2 (IntAct/BioGRID) [PMID 26496610]; LRRK1 (IntAct) [PMID 24947832]; LRRK2 (BioGRID) [PMID 20876399]; LUZP1 (IntAct/BioGRID) [PMID 26496610]; MAFA (IntAct/BioGRID) [PMID 30021884]; MAGOH (BioGRID) [PMID 23084401].
DBN1 interacts with MAP1LC3B (IntAct/BioGRID) [PMID 21900206]; MAP3K3 (IntAct) [PMID 14743216]; MAPK15 (IntAct/BioGRID) [PMID 32707033]; MAPK6 (IntAct/BioGRID) [PMID 21900206]; MAPRE1 (IntAct/BioGRID) [PMID 26496610]; MAPRE3 (IntAct) [PMID 22275434]; MAPT (IntAct) [PMID 35063084]; MARCKS (BioGRID) [PMID 22939629]; MCM5 (BioGRID) [PMID 25963833]; MEPCE (BioGRID) [PMID 29845934]; MEST (IntAct/BioGRID) [PMID 21900206]; MISP (IntAct/BioGRID) [PMID 26496610]; MKRN2 (BioGRID) [PMID 32460013]; MOV10 (BioGRID) [PMID 22658674]; MPRIP (IntAct/BioGRID) [PMID 26496610]; MTDH (BioGRID) [PMID 22199357]; MTHFD1 (BioGRID) [PMID 22939629]; MYC (BioGRID) [PMID 35013218]; MYH9 (IntAct/BioGRID) [PMID 26496610]; MYO18A (IntAct/BioGRID) [PMID 26496610]; MYO19 (IntAct/BioGRID) [PMID 26496610]; MYO1B (IntAct/BioGRID) [PMID 26496610]; MYO1C (IntAct/BioGRID) [PMID 26496610]; MYO1D (BioGRID) [PMID 33961781]; MYO1E (IntAct/BioGRID) [PMID 26496610].
DBN1 interacts with MYO5A (IntAct/BioGRID) [PMID 26496610, 33961781]; MYO5B (IntAct/BioGRID) [PMID 26496610]; MYO5C (IntAct/BioGRID) [PMID 26496610]; MYO6 (IntAct/BioGRID) [PMID 26496610]; NAA40 (BioGRID) [PMID 33916271]; NAP1L1 (IntAct/BioGRID) [PMID 26496610]; NAP1L4 (IntAct/BioGRID) [PMID 26496610]; NAPA (IntAct) [PMID 28877994]; NAPG (IntAct) [PMID 28877994]; NECTIN2 (IntAct) [PMID 23750010]; NECTIN3 (IntAct) [PMID 23750010]; NEXN (IntAct/BioGRID) [PMID 26496610]; NF2 (IntAct/BioGRID) [PMID 26496610]; NFATC4 (IntAct/BioGRID) [PMID 35140242]; NFE2L2 (IntAct) [PMID 34591642]; NIPBL (IntAct) [PMID 16169070]; NKX2-5 (IntAct/BioGRID) [PMID 35140242]; NMRAL1 (BioGRID) [PMID 31796584]; NTRK1 (BioGRID) [PMID 25921289]; NUDCD2 (BioGRID) [PMID 32665550]; NUDT21 (IntAct/BioGRID) [PMID 21900206]; NUDT3 (IntAct/BioGRID) [PMID 21900206]; NUMB (IntAct/BioGRID) [PMID 26496610]; NUP133 (BioGRID) [PMID 22939629]; NUPR1 (BioGRID) [PMID 32780723].
DBN1 interacts with OCRL (IntAct) [PMID 25107275]; OGT (BioGRID) [PMID 32994395]; PACSIN3 (IntAct/BioGRID) [PMID 26496610]; PAK1 (IntAct/BioGRID) [PMID 31980649]; PAK5 (IntAct/BioGRID) [PMID 32707033]; PALM (IntAct/BioGRID) [PMID 26496610]; PALM2AKAP2 (IntAct/BioGRID) [PMID 26496610]; PALMD (IntAct/BioGRID) [PMID 26496610]; PAN2 (BioGRID) [PMID 23398456]; PARK7 (IntAct/BioGRID) [PMID 29128334]; PARP1 (BioGRID) [PMID 35013556]; PDHA1 (IntAct/BioGRID) [PMID 29128334]; PFN1 (HPRD) [PMID 9473484]; PHB1 (BioGRID) [PMID 19725029]; PHGDH (IntAct) [PMID 28877994]; PIAS1 (BioGRID) [PMID 34537242]; PICALM (IntAct/BioGRID) [PMID 26496610]; PIK3C2A (IntAct/BioGRID) [PMID 26496610]; PIK3C3 (BioGRID) [PMID 23569248]; PIK3CA (IntAct) [PMID 34591642]; PIM3 (IntAct/BioGRID) [PMID 32707033]; PINK1 (BioGRID) [PMID 31300519]; PLEKHA7 (IntAct) [PMID 28877994]; PLEKHG3 (IntAct/BioGRID) [PMID 26496610]; PML (BioGRID) [PMID 34795231].
DBN1 interacts with POT1 (IntAct/BioGRID) [PMID 21044950]; POTEKP (BioGRID) [PMID 33961781]; PPP1CA (IntAct/BioGRID) [PMID 26496610]; PPP1CB (IntAct/BioGRID) [PMID 26496610]; PPP1CC (IntAct/BioGRID) [PMID 26496610, 30344098]; PPP1R12A (IntAct/BioGRID) [PMID 26496610]; PPP1R18 (IntAct/BioGRID) [PMID 26496610]; PPP1R3C (IntAct/BioGRID) [PMID 28330616]; PPP1R9A (IntAct/BioGRID) [PMID 26496610]; PPP1R9B (IntAct/BioGRID) [PMID 26496610, 33961781]; PPP2R2B (IntAct/BioGRID) [PMID 28330616]; PPT1 (BioGRID) [PMID 26217791]; PRC1 (BioGRID) [PMID 31586073]; PRKCA (IntAct/BioGRID) [PMID 31980649]; PRKD1 (IntAct/BioGRID) [PMID 31980649]; PRMT1 (BioGRID) [PMID 34728620]; PRNP (IntAct/BioGRID) [PMID 29791485]; PTEN (IntAct/BioGRID) [PMID 23940795, 26561776]; PTPN2 (IntAct/BioGRID) [PMID 28330616]; RAB1A (IntAct/BioGRID) [PMID 26496610]; RAB1B (IntAct) [PMID 29433439]; RAB5A (IntAct/BioGRID) [PMID 31980649]; RABGAP1L (IntAct/BioGRID) [PMID 25814554]; RAC2 (BioGRID) [PMID 31871319]; RAD18 (BioGRID) [PMID 27377895].
DBN1 interacts with RAI14 (IntAct/BioGRID) [PMID 26496610]; RANBP9 (BioGRID) [PMID 35833506]; RASA1 (IntAct/BioGRID) [PMID 31980649]; RBM39 (BioGRID) [PMID 28302793]; RHOBTB1 (BioGRID) [PMID 31871319]; RHOBTB2 (BioGRID) [PMID 31871319]; RHOD (BioGRID) [PMID 31871319]; RHOH (BioGRID) [PMID 31871319]; RHOU (BioGRID) [PMID 31871319]; RIOK2 (IntAct/BioGRID) [PMID 32707033]; RIPK3 (IntAct) [PMID 14743216]; RND3 (BioGRID) [PMID 31871319]; RNF168 (BioGRID) [PMID 27558965]; RNF38 (BioGRID) [PMID 35568845]; RPLP0 (BioGRID) [PMID 22939629]; RPN1 (IntAct) [PMID 28877994]; RPRD1B (IntAct) [PMID 28877994]; RPSA (IntAct) [PMID 28877994]; RRAS2 (IntAct/BioGRID) [PMID 26496610]; RRBP1 (IntAct) [PMID 28877994]; RSPRY1 (IntAct) [PMID 28877994]; RTRAF (IntAct/BioGRID) [PMID 26496610]; SAFB (IntAct) [PMID 28877994]; SDC4 (IntAct/BioGRID) [PMID 26496610, 28877994]; SEC13 (IntAct) [PMID 28877994].
DBN1 interacts with SEC16A (IntAct/BioGRID) [PMID 26496610]; SEC23A (IntAct) [PMID 28877994]; SEC23B (IntAct) [PMID 28877994]; SEC24C (IntAct) [PMID 28877994]; SEH1L (IntAct) [PMID 28877994]; SEMA7A (IntAct) [PMID 28877994]; SEPHS1 (IntAct) [PMID 28877994]; SEPTIN2 (IntAct) [PMID 28877994]; SEPTIN7 (IntAct) [PMID 28877994]; SERPINH1 (IntAct) [PMID 28877994]; SET (IntAct) [PMID 28877994]; SETD1A (IntAct) [PMID 28877994]; SF1 (IntAct) [PMID 28877994]; SFPQ (IntAct) [PMID 28877994]; SGF29 (IntAct) [PMID 28877994]; SGTA (IntAct) [PMID 28877994]; SH3BGRL (IntAct/BioGRID) [PMID 31980649]; SH3GL1 (IntAct) [PMID 28877994]; SH3KBP1 (IntAct) [PMID 28877994]; SHKBP1 (IntAct) [PMID 28877994]; SIPA1 (IntAct/BioGRID) [PMID 26496610]; SIPA1L3 (IntAct) [PMID 28877994]; SLBP (IntAct) [PMID 28877994]; SLC19A2 (HPRD) [PMID 16169070]; SMC3 (BioGRID) [PMID 31010829].
DBN1 interacts with SMN1 (IntAct) [PMID 28877994]; SMN2 (IntAct) [PMID 28877994]; SMTN (IntAct) [PMID 28877994]; SNRNP70 (IntAct/BioGRID) [PMID 28877994, 29802200]; SNUPN (IntAct/BioGRID) [PMID 21900206]; SNW1 (IntAct) [PMID 28877994]; SNX9 (IntAct) [PMID 28877994]; SORBS1 (IntAct) [PMID 28877994]; SORBS2 (IntAct/BioGRID) [PMID 26496610, 28877994]; SOX2 (IntAct/BioGRID) [PMID 35140242]; SOX5 (IntAct/BioGRID) [PMID 35140242]; SP1 (BioGRID) [PMID 22266860]; SPECC1 (IntAct/BioGRID) [PMID 26496610]; SPECC1L (IntAct/BioGRID) [PMID 26496610]; SPHK1 (IntAct) [PMID 25216046]; SPINT1 (IntAct) [PMID 28877994]; SPTAN1 (IntAct/BioGRID) [PMID 22939629, 26496610, 28877994]; SPTBN1 (IntAct/BioGRID) [PMID 22939629, 26496610, 28877994]; SQSTM1 (IntAct) [PMID 28877994]; SRC (IntAct) [PMID 28877994]; SRRM2 (IntAct) [PMID 28877994]; SRRT (IntAct) [PMID 28877994]; SSH2 (IntAct/BioGRID) [PMID 26496610]; SSR1 (IntAct) [PMID 28877994]; STAG2 (BioGRID) [PMID 31010829].
DBN1 interacts with STAT1 (IntAct/BioGRID) [PMID 35140242]; STAT5B (IntAct/BioGRID) [PMID 35140242]; STAU1 (BioGRID) [PMID 36232890]; STK3 (IntAct/BioGRID) [PMID 32707033]; STOM (BioGRID) [PMID 26496610]; STOML2 (IntAct) [PMID 28877994]; STON2 (IntAct/BioGRID) [PMID 26496610, 28877994]; STYK1 (IntAct/BioGRID) [PMID 32707033]; SUPT5H (IntAct/HPRD) [PMID 16169070]; SURF6 (BioGRID) [PMID 33961781]; SUZ12 (BioGRID) [PMID 24457600]; SVIL (IntAct/BioGRID) [PMID 26496610]; SYNPO (IntAct/BioGRID) [PMID 26496610]; TAB1 (IntAct/BioGRID) [PMID 21900206]; TAB2 (IntAct/BioGRID) [PMID 26496610]; TBCK (IntAct/BioGRID) [PMID 32707033]; TERF1 (IntAct/BioGRID) [PMID 21044950]; TES (BioGRID) [PMID 28378594]; TIMM13 (IntAct/BioGRID) [PMID 26496610]; TINF2 (IntAct/BioGRID) [PMID 21044950]; TLX2 (IntAct/BioGRID) [PMID 35140242]; TLX3 (IntAct/BioGRID) [PMID 35140242]; TMOD1 (IntAct/BioGRID) [PMID 26496610, 33961781]; TMOD2 (IntAct/BioGRID) [PMID 28514442, 33961781]; TMOD3 (IntAct/BioGRID) [PMID 26496610].
DBN1 interacts with TNIP1 (BioGRID) [PMID 36898370]; TP53 (BioGRID) [PMID 25144556]; TPM1 (IntAct/BioGRID) [PMID 22939629, 26496610]; TPM4 (BioGRID) [PMID 22939629]; TPRN (IntAct/BioGRID) [PMID 26496610]; TPT1 (IntAct/BioGRID) [PMID 21900206]; TRIM14 (BioGRID) [PMID 29053956]; TRIM37 (BioGRID) [PMID 33194618]; TRIM67 (BioGRID) [PMID 36215168]; TWF1 (IntAct/BioGRID) [PMID 26496610, 32707033]; TXNDC5 (BioGRID) [PMID 22939629]; UBE2D3 (IntAct/BioGRID) [PMID 21900206]; UBE2O (BioGRID) [PMID 36273042]; UBE2Q2 (BioGRID) [PMID 16300736]; UBR5 (BioGRID) [PMID 33777788]; UCHL1 (BioGRID) [PMID 32120844]; UHRF1 (IntAct/BioGRID) [PMID 26496610]; ULK2 (IntAct) [PMID 20562859]; USP11 (BioGRID) [PMID 36490346]; USP7 (BioGRID) [PMID 25925205, 36243803]; VASP (BioGRID) [PMID 34079125]; VCAM1 (IntAct) [PMID 22623428]; WDR1 (IntAct/BioGRID) [PMID 26496610]; WDR76 (BioGRID) [PMID 27248496, 31353912]; XPR1 (IntAct/BioGRID) [PMID 26496610].
DBN1 interacts with YES1 (IntAct/BioGRID) [PMID 26496610]; ZBTB18 (IntAct) [PMID 35800763]; ZC3H4 (BioGRID) [PMID 22939629]; ZDHHC5 (IntAct/BioGRID) [PMID 26496610]; ZIC3 (IntAct/BioGRID) [PMID 35140242]; ZMYND8 (IntAct) [PMID 28966017]; ZNF585A (BioGRID) [PMID 26496610]; ZNF598 (IntAct/HPRD) [PMID 16169070]; ZRANB1 (BioGRID) [PMID 35944360].